Set: PMC6437734 F4
Species: Homo sapiens
Database: Enrichr library PFOCR Pathways 2023
Study: PMC6437734
Set type: genes read from a pathway figure of a published paper
Resource: https://pfocr.wikipathways.org/

Genes (10):
IL4R, ICAM1, STAT3, STAT6, IL4, CD86, IRF4, CD83, CD80, RELB
